Organism: Homo sapiens
Source: miEAA, miRPathDB GO Biological process mature

microRNAs (101):
hsa-miR-1-3p, hsa-miR-101-3p, hsa-miR-103a-3p, hsa-miR-10b-5p, hsa-miR-1181, hsa-miR-1207-5p, hsa-miR-124-3p, hsa-miR-125a-5p, hsa-miR-125b-5p, hsa-miR-126-3p, hsa-miR-127-3p, hsa-miR-128-1-5p, hsa-miR-130a-3p, hsa-miR-132-3p, hsa-miR-133a-3p, hsa-miR-133a-5p, hsa-miR-133b, hsa-miR-135a-5p, hsa-miR-135b-5p, hsa-miR-138-5p, hsa-miR-140-5p, hsa-miR-141-3p, hsa-miR-143-3p, hsa-miR-144-3p, hsa-miR-145-5p,
hsa-miR-146a-5p, hsa-miR-1471, hsa-miR-148a-3p, hsa-miR-148b-3p, hsa-miR-152-3p, hsa-miR-153-3p, hsa-miR-155-5p, hsa-miR-181a-5p, hsa-miR-182-5p, hsa-miR-183-5p, hsa-miR-184, hsa-miR-185-5p, hsa-miR-18a-5p, hsa-miR-195-5p, hsa-miR-196a-5p, hsa-miR-196b-5p, hsa-miR-199a-3p, hsa-miR-199a-5p, hsa-miR-19a-3p, hsa-miR-19b-3p, hsa-miR-200a-3p, hsa-miR-200b-3p, hsa-miR-200c-3p, hsa-miR-203a-3p, hsa-miR-204-5p,
hsa-miR-205-5p, hsa-miR-206, hsa-miR-21-5p, hsa-miR-210-3p, hsa-miR-214-3p, hsa-miR-218-5p, hsa-miR-219a-5p, hsa-miR-22-3p, hsa-miR-221-3p, hsa-miR-222-3p, hsa-miR-223-3p, hsa-miR-224-5p, hsa-miR-27a-3p, hsa-miR-27b-3p, hsa-miR-296-5p, hsa-miR-29a-3p, hsa-miR-29b-3p, hsa-miR-29c-3p, hsa-miR-300, hsa-miR-30a-5p, hsa-miR-30b-5p, hsa-miR-30c-5p, hsa-miR-31-3p, hsa-miR-31-5p, hsa-miR-331-3p,
hsa-miR-335-5p, hsa-miR-339-3p, hsa-miR-33a-5p, hsa-miR-33b-5p, hsa-miR-34a-3p, hsa-miR-34a-5p, hsa-miR-34c-5p, hsa-miR-376c-3p, hsa-miR-422a, hsa-miR-424-5p, hsa-miR-429, hsa-miR-448, hsa-miR-451a, hsa-miR-452-5p, hsa-miR-4678, hsa-miR-4693-5p, hsa-miR-497-5p, hsa-miR-5003-5p, hsa-miR-518c-3p, hsa-miR-574-3p, hsa-miR-582-5p, hsa-miR-6132, hsa-miR-663a, hsa-miR-6836-5p, hsa-miR-9-5p,
hsa-miR-96-5p

microRNA set: anatomical structure morphogenesis
